HNF4A (hepatocyte nuclear factor 4 alpha)
Homo sapiens, ChEA3, GTEx co-expression library

Content: the 300 genes whose expression follows the factor's most closely across GTEx samples

Co-expressed genes (300):
ANKS4B, HNF1A, MOGAT2, HSD17B2, NR1I2, CLRN3, EFNA2, MOGAT3, GLOD5, ENTPD5, TMEM82, TTC38, SEMA4G, PBLD, TST, MGAT4B, DNAJC22, HMGCS2, ENTPD8, SLC17A4, A1CF, KLC4, PCK2, LINC01843, PLA2G12B,
NR1H4, LINC01687, SLC35D1, SEPHS2, SGK2, LINC00543, FABP1, SLC67A1, TMEM176B, PRAP1, KHK, UGT2A3, CES3, TMEM176A, ASL, NAT2, AMN, C3orf85, ABCC6P2, APOB, SLC67A1-AS, SULT1A2, GBA3, MPST, CYP4F2,
SLC25A13, AKR7L, GRTP1, CASP6, ACSL5, EXOC3L4, ABCC6, ADH1C, SCP2, MARVELD3, NEU4, ACY1, SLC37A4, CDHR5, NAGS, CES2, GNE, VIL1, XYLB, EPHX2, DECR2, LRRC19, GPT, GLYCTK, PLS1,
HMGCL, GSDMB, SLC46A3, CAPN5, UGT2B15, CGN, SLC28A1, PGCKA1, CDH17, RAB17, OMP, MTTP, SLC23A1, PXMP2, TM4SF5, TMEM37, SLC51A, MISP, NHERF4, SLC35D2, FZD5, ALDOB, GUCY2C, CYP3A5, ANKRD40CL,
HNF4A-AS1, SMLR1, TM6SF2, ABCG8, EPS8L3, FBP1, HGD, APOC3, FUOM, AOC1, ISX, TMEM220, CPS1, ABCC6P1, CDX1, GPA33, TM4SF4, CYP2C18, SLC30A10, SLC2A2, EPCAM, LINC02535, TUBAL3, OTC, SEPSECS,
EHHADH, BAIAP2L2, HNF4G, HHLA2, CYP2C9, SLC27A2, PRR15, BDH1, IHH, SERPINF2, DDC, PPP1R14D, ABCC2, CDX2, PHGR1, GOLT1A, ATOH1, PROC, TRIM15, SLC25A10, ACAA1, HNF1A-AS1, MIA2, IGSF23, TFR2,
ITIH1, CYP8B1, AGXT, ADH6, XDH, CLDN3, MAT1A, F7, KNG1, HPD, SEC16B, ACADS, PAH, PCK1, CYP2D6, TSPAN8, ASGR1, PTPRH, ABCG5, CHST5, GJB1, F9, PIPOX, ALDH8A1, ANGPTL3,
APOA2, HABP2, ACSM2B, F11, APOM, BCL2L15, F2, GCKR, LGALS4, KRT20, VTN, A1BG, F12, SLC35A3, MASP2, SERPINC1, C8G, USH1C, ACAA2, KRT8, MYO7B, URAD, HAO1, SLC27A5, CFHR2,
ACSM2A, HEPACAM2, LSR, ASGR2, LBX2-AS1, PLGLA, MUC13, ACY3, ANG, APOH, SLC51B, CYP4F11, MST1, GLTPD2, APCS, C8A, PLG, SMIM2-AS1, DPYS, LINC02027, SERPIND1, CREB3L3, AMBP, APOC2, NR1I3,
SLC22A9, SLC22A1, C8B, DQX1, CPB2, KLKB1, DOLPP1, CPN2, AGMO, APOC4, TMEM220-AS1, PTGR1, PON1, BAAT, HAAO, LINC01558, NAT1, SERPINA6, MUC2, GLYATL1, GCGR, ZG16, CYP2E1, PKLR, DEPDC7,
SLC22A7, ITIH2, HPN, TDO2, CA5A, ACMSD, AHSG, LINC02362, C5, SLC38A4, SLC41A2, SHMT1, LINC02313, NR2F6, HRG, CDKN2B-AS1, ORM2, ITIH4, HISLA, MUC3A, CYP4F3, UPB1, HPX, C3P1, C4BPB,
SLC22A25, SMIM31, ADGRG7, HAO2, CPT2, APOA1, LRRC31, CYP4A11, AFM, TTPA, ASS1, CYP27A1, ABCB11, SLC25A47, APOA5, DMGDH, CLCA1, CACFD1, SUCLG2, TDP2, UGDH, F13B, PON3, CRYL1, FOXA3
